Organism: Mus musculus
Source: miEAA, miRTarBase mature

microRNAs (7):
mmu-miR-15a-5p, mmu-miR-7b-5p, mmu-miR-125a-3p, mmu-miR-17-5p, mmu-miR-223-3p, mmu-miR-181a-5p, mmu-miR-301b-3p

microRNA set: Aplp2
